Gene list: chemokine receptor activity (GO:0004950)
Species: Danio rerio
Database: FishEnrichr library GO Molecular Function 2018
Set type: genes annotated to a Gene Ontology molecular function

Genes (27):
ackr3a, ackr3b, ackr4a, ackr4b, cabz01093075, ccr10, ccr11, ccr12a, ccr12b, ccr6a, ccr6b, ccr7, ccr8, ccr9a, ccr9b, cmklr1, cxcr2, cxcr3, cxcr4a, cxcr4b, cxcr5, LOC101887081, ora5, rxfp3, si:ch73-160i9,
xcr1a.1, xcr1b
